Transcription factor: HNF1A (HNF1 homeobox A)
Species: Homo sapiens
Database: ChEA3 tissue library, upper GI
Content: genes co-expressed with the factor in samples of this tissue

Co-expressed genes (300):
IHH, GATA4, SPDEF, CHST13, C16orf89, CYP2C19, RGS17P1, RPS12P27, SIK3, SPINK1, RP11-118B18.3, CREB3L3, RASSF7, BAIAP2L2, RP11-814E24.3, ELOVL4, GARIN5A, BCL2L15, CYSTM1, LDHAP5, CYCSP4, LRRC31, TM4SF5, SERPINA4, CARNS1,
ANXA10, HNF4A, AFM, HTR5BP, CTD-2182N23.1, UGT2A3, RPS15AP40, GDF15, CCSER1, GATA6, GSTA1, SEMA4G, SPCS2P1, SLC26A1, BMP3, CDC42EP1, ZNF549, TMEM92, VSIG1, FOXA2, CLU, APOA1, CLDN12, SLC29A2, TMEM38A,
C2orf72, FOLR1, SLC39A5, FZD5, EPS8L3, PTPRH, RHOH, ARL14, UNC5CL, GPR160, HILPDA, CHPT1, SAMD7, RP11-618P17.4, HDHD3, HPN, VILL, PLEKHH1, RFLNA, FTLP14, ABCC3, RP11-14C10.2, AOC1, IL2RG, PNMT,
ELF3, NR0B2, LLGL2, BFSP1, TIGD6, SPATA13, HMGCS2, SCO1, STARD10, FOXA3, RAB17, RPS26P13, SPATA32, SYCP2, AMN, GAK, MOGAT2, VSIG2, GCNT1, CGN, ARMCX6, GPRC5C, H2AC19, BTG2, CLDN18,
ZG16, PHLDA2, COX10, ADAM29, MMP15, SLAIN1, RP11-481K16.2, MYO1A, C3orf52, AGPAT5, FAHD2B, DUSP9, MYO7B, FAHD1, NHERF4, ANXA4, TEP1, ISX, GSTA2, HGD, RP11-459A10.1, GJB1, FOXP4, KIF12, CRB3,
CECR2, CHGA, TNFRSF14, RP5-862P8.2, TMIGD1, AMZ1, GDPD2, UCN3, MUC3A, GOLM1, IGFBPL1, RASGEF1A, PIGG, SLC44A1, DGKQ, FAR1, ATG16L2, HMOX1, ETV5, EIF4EBP3, B3GNT7, BX842568.4, RP11-603J24.7, EGLN3, CDHR5,
AC026271.5, PIGZ, MYRF, TOX3, CXorf49, CXorf49B, PPIAL4D, ZNF883, BAHCC1, LENG8, ACSL5, RPS2P48, ERN2, ATP2A3, BCAS1, CLCNKA, GPA33, RP11-49K24.6, ALDH1A1, LIPH, RNF128, HELT, MECOM, CTSE, RP11-366M4.15,
SLC4A4, LDHD, ACSL1, LAMTOR1, TTR, MSMB, HAVCR1, PTP4A1, PHGR1, CFTR, HIBADH, CDH17, SLC68A2P, CDX2, EPN1, MIR1199, IL17RC, CTC-543D15.1, RPL12P25, TMPRSS2, ABCG8, TTPA, CLCA1, CRACR2B, MTMR11,
BP-2168N6.3, CLUHP4, C22orf31, ATP8B1, H2BC4, PPP2R5A, RBM47, ZNF207, TSEN15P1, LGALS2, ASPH, HINT1P1, RPS20P5, MCRIP2, SLC38A8, GP5, BTNL3, RREB1, MYH14, SLC44A4, ADCY6, MLPH, SAMD10, RP11-211A18.1, NPC1L1,
HID1, TMEM87B, RP11-927P21.5, ARL5B, YRDC, CTA-242H14.1, CCL19, PRDM16, NCR1, RP11-170N16.1, RPL21P66, AKR7A3, RBM8B, SOWAHA, SRRM2, ATF3, FOXA1, SIGLEC15, TMEM53, RP11-312J18.5, CYP2S1, MEP1A, TMC4, JTBP1, B3GNT6,
GMDS, AC019129.1, TIMM8AP1, PSAPL1, ARHGEF39, ALAD, SLC30A1, LGALS4, GIP, DMBT1, CAPN15, FA2H, RPL23AP89, NFYC, SULT1E1, RP4-675G8.3, SH3GLB2, PRXL2B, PDX1, PPARG, ADTRP, GLB1, F2RL1, HSF4, ACOX1,
HMG20A, DQX1, FCGBP, RNF44, C12orf42, SH3RF2, SI, MT1F, H2BC11, AC006548.19, PNPLA7, NKX6-3, ACADVL, KLC3, NKX2-2, ALDOB, AC093142.2, GATA5, PDE6B, EGF, TXNIP, ATXN7L3, RPL15P18, PLEKHD1, AP1G2
